GO term: vestibular receptor cell stereocilium organization
Species: Macaca mulatta
Database: Gene Ontology annotations
Description: A process that is carried out at the cellular level which results in the assembly, arrangement of constituent parts, or disassembly of a stereocilium. A stereocilium is an actin-based protrusion from the apical surface of vestibular hair cells.
Identifier: GO:0060121
Synonyms: vestibular hair cell stereocilium organization; vestibular receptor cell stereocilium organisation
Parent terms: is a inner ear receptor cell stereocilium organization; is a neuron projection organization; part of vestibular receptor cell morphogenesis
Aspect: biological process
Evidence codes: IEA electronic annotation

Genes annotated directly (1):
- PLS1 (plastin 1): involved in, IEA
